asymmetric cell division
Bos taurus, Gene Ontology annotations

The asymmetric division of cells to produce two daughter cells with different developmental potentials. It is of fundamental significance for the generation of cell diversity.

Identifier: GO:0008356
Synonyms: asymmetrical cell division
Parent terms: is a cell division
Child terms with annotated genes: asymmetric neuroblast division (1)
Aspect: biological process
Evidence codes: IEA electronic annotation

Genes annotated directly (2):
- GOLGA2 (golgin A2): involved in, IEA
- INSC (INSC spindle orientation adaptor protein): involved in, IEA

Further genes annotated to more specific terms (1):
- ARHGEF2 (Rho/Rac guanine nucleotide exchange factor 2)
